Organism: Homo sapiens
Source: miEAA, miRPathDB GO Biological process mature

microRNAs (6):
hsa-miR-145-5p, hsa-miR-590-5p, hsa-miR-144-3p, hsa-miR-199a-5p, hsa-miR-146a-5p, hsa-miR-29b-1-5p

microRNA set: regulation of extracellular matrix assembly
